# Congenital Abnormality

Organism: Homo sapiens
Source: DisGeNET, all sources
Class: Congenital Abnormality

Score 0.3 or more (11):
NOTCH1 EYA1 SALL1 SIX1 FMR1 DLL3 FOLR1 GRK2 COL8A1 SLC31A1 KLF4

Score 0.1 to 0.3 (20):
FOXL2, DHCR7, FGFR2, FOXC1, HTC2, MTHFR, NHLH1, PAFAH1B1, PAX2, PAX6, RET, RPS19, TBX1, TBX5, HNF1B, VEGFA, TUBA1A, ZEB2, CHD7, G6PC3

Score below 0.1, mostly text-mined (1065):
SOX2, ACTB, ACVR1, ACE, DCX, FGFR3, MTOR, GLI3, PITX2, TBX3, TP53, WT1, KMT2D, CITED2, AR, BMP4, SLC26A4, SHH, TBX6, TSC2, AGRP, NKX2-5, FLNA, GATA4, GH1,
HOXD13, MECP2, MID1, TSC1, TP63, ARTN, RTTN, SALL4, KRIT1, EFNB1, FOXF1, OTX2, ABCB1, PIK3CA, PIK3CB, PIK3CD, PIK3CG, PKHD1, RPE65, RPL5, TEF, TGFA, TGFB1, UVRAG, ZIC2,
ADGRG1, CKAP4, STRA6, ARX, ACVRL1, JAG1, ALX3, CDKN1C, CFTR, COL4A1, DYNC1H1, DNMT3B, FGF10, FLNB, GATA6, GJB2, MSX1, PAX3, PPARG, RELN, PTEN, RPL11, SOX4, TNF, ZIC1,
ZIC3, OFD1, RECQL4, AKT3, KATNB1, CHDH, CHST14, SF3B2, TUBB2B, NAT1, ACHE, ACTG1, AFP, AHR, AKT1, ALDH2, AVP, BBS2, BMP2, CAT, COL3A1, CREBBP, CTNNB1, DGCR, ENG,
FBN1, FGF3, FGF8, FOXO1, GPC3, HNF4A, IL10, IRF6, ISL1, ANOS1, KRAS, LIG4, MTHFD1, NUCLEOLIN, NF1, NPHP1, PBX1, PRNP, PTPN11, SOX9, SOX11, TGIF1, NR2E1, TRPS1, TWIST1,
NSD2, YWHAE, PAX8, USP9X, CASK, CHRD, NOG, KMT2B, TUBB3, SIX2, HEY2, PIGN, NIPBL, GREM1, RIPK4, FTO, PIGO, ZIC5, PROKR2, SLCO6A1, GSC, GSTK1, RNU4ATAC, ABO, AGTR2,
PHOX2A, ARSD, SERPINC1, RERE, ATRX, BDNF, BMP1, BMP7, BRCA1, BRAF, BRCA2, CASP3, CD34, CDKN2A, FOXN3, CHUK, CRKL, CSF2, CYP1B1, CYP2B6, DAG1, DHCR24, DSPP, EDA, EDN1,
ELN, EMX2, EP300, EPO, ERF, ESR1, ESR2, ETS1, FANCA, FANCC, FANCD2, FGF7, FGFR1, FOXE1, GAS1, GATA3, GDNF, GJA1, GJA5, GLUL, NR3C1, GSTM1, GSTP1, GSTT1, MNX1,
HOXA13, HOXD@, HSP90AA1, IFNG, IGF1, INSL3, INSR, KCNMA1, KIF2A, KIT, L1CAM, LAMB1, LAMC2, LMX1A, MEF2C, MSX2, MTR, MTRR, MYH6, NHS, NOS3, PAX1, PAX7, PCSK5, PGD,
PLAGL1, PLG, PMP22, PRRX1, POU1F1, PRCP, PRL, PROP1, PTBP1, PTCH1, PTHLH, PTK7, NECTIN1, RAC1, REN, BRD2, ROS1, RPS6KA3, SHOX, SIX3, SLC12A3, SLPI, SOD1, SOD2, TBCE,
TBX2, TCF4, TCOF1, TEK, THPO, NKX2-1, TSHR, VWF, AXIN2, TTF2, HESX1, PHOX2B, S1PR2, NRXN1, HAND1, NTN1, HAND2, CELSR1, DEPDC5, MED12, SLC25A13, MPZL2, POMT1, CTCF, EBP,
SUB1, PDCD10, PACS2, BICD2, SMCHD1, MED13L, SLC35A3, C2CD3, NPHP3, SRPX2, POMT2, NEUROG3, TBX22, SOST, RMDN1, SIRT6, RIPPLY3, AHI1, PGPEP1, RMDN3, SYBU, PIGV, CFC1, PDXP, PCDH19,
WDR35, PTBP2, TRPV4, SMOC1, PORCN, TBL1XR1, STRADA, SLC46A1, OSR1, NKX2-6, MESP2, WIPF2, RMDN2, WDR62, SHFL1, IH, H19-ICR, LMBR1, ABL1, ACP1, ACP3, ACTA2, ACTN4, ACVR2B, ADH1B,
ADH1C, ADORA2A, AFA, ACAN, AGER, NR0B1, ABCD1, ALDH1A3, ALPL, ALPP, AMBP, AMELX, ANGPT2, APAF1, AIRE, XIAP, ARF6, ATF3, ATHS, ATP7A, ATR, AXL, BCHE, CCND1, BCL2,
BLVRB, BMP5, BMP8B, BMPR1B, DST, C1QBP, C5AR1, CA1, CACNA1C, CALML3, CASP9, RUNX2, RUNX1, SERPINA6, CBS, CD8A, CD59, CD81, CDA, CDC42, CDH7, CDH11, CDKN2B, CDX2, CEACAM5,
CENPF, CEACAM3, CEACAM7, CHAT, AKR1C4, CLTC, CNN3, CNR1, COL4A2, COL4A3, COL4A6, CREB1, ATF6B, CRH, CRP, CSE1L, CST3, CTNND1, CYLD, CYP1A2, CYP17A1, AKR1C1, DDIT3, DDX11, DES,
TIMM8A, DHFR, DLX6, DNASE1L3, DNTT, DPYD, DPYS, RCAN1, DVL2, DYRK1A, E2F1, EGF, EGFR, EML1, EMX1, EN2, EPHA4, EPHA7, EPHX1, EXT2, F2, F2R, F5, FANCB, FANCF,
FAT1, FBN2, FBP1, GPC4, GPC5, FOXG1, FOXI1, FOXE3, FOXC2, FLI1, FLT4, NR5A1, FUS, FUT2, GABPA, GATA2, GCH1, GCK, GHR, GLC3B, GCLC, GCLM, GLDC, GLI2, GNAI3,
GNAQ, GNRHR, GPR35, GRB2, GRIK3, GRIK4, GRP, GTF2I, HBA1, HBB, HCCS, HCFC1, HTT, HDAC1, HDAC2, CFH, HIF1A, HLA-A, HMGB1, HMGN1, HMX1, FOXA2, HNRNPA2B1, HOXA@, HOXA10,
HOXA11, HOXB@, HOXB1, HOXB3, HOXC@, HOXD3, HOXD11, HPRT1, PRMT1, HSPA1B, HSPA4, HSPA6, HSPA9, IDH1, IDS, IGF1R, IGF2, IHH, IL1RN, IL4, IL15, ING2, CXCL10, INPP4A, INPP5D,
PDX1, EIF6, ITGB6, ITPR1, KCNJ10, KDR, KIF5C, KRT14, KRT18, AFF3, LAMB2, LETM1, LFNG, LHX1, LIFR, LIM2, LIPA, LMNA, LMNB1, LMX1B, LPO, LRP4, LTBP3, MAB21L1, SMAD1,
SMAD2, SMAD3, SMAD4, SMAD7, MAG, MBP, MC3R, MEIS1, MEP1B, MGMT, MITF, MMP13, MMP14, MNAT1, MRC1, MT-TL1, MYC, MYOG, NDUFAB1, RPL10A, NEU1, NFATC1, NFATC2, NFIA, NFE2L2,
NOS2, CNOT2, CNOT3, NOTCH3, NPPC, NRAS, NTRK1, ROR2, OFC2, OXTR, PAH, SERPINB2, PAK1, REG3A, PAPPA, PAX9, PBX3, PDE3A, PDGFRB, PDHA2, PECAM1, PGM1, PGR, PIGA, PIN1,
PITX3, PKP2, PLAT, PLEC, PLOD1, PLP1, PMM2, PON1, POU3F4, POU5F1, PTPA, PPP3CA, PRH1, PRH2, PRKAR2A, PRKCA, PRKD1, MAPK3, MAP2K5, PROC, PRODH, MASP1, PSAP, PSEN1, PSG2,
PTGDS, RAD51C, MOK, RANBP2, RARB, REST, ROCK1, ROM1, RPGR, RPL24, RPL27A, RPS7, RPS20, RYR1, S100A6, S100A9, SALL2, SC5D, ATXN7, SCN1A, SCT, CCL2, CCL21, CXCL12, SEA,
ITSN1, SHMT1, SIAH1, SKI, SLC8A2, SLC19A1, SLC20A1, SLCO2A1, SMARCA4, SMO, SON, SOX10, SOX12, SPTAN1, AKR1D1, SRY, STAR, STAT1, STAT3, STXBP1, TAC3, ADAM17, TAP2, HNF1A, TCF12,
TCN2, PRDX2, TEAD1, NR2F2, TFDP1, TG, TGFB2, TGFBR2, THBD, THOP1, THRB, TNR, TOP2B, TP53BP1, TP73, TPM3, TRAF1, TSPYL1, TTN, TUBB2A, TUBG1, HIRA, TXN, TYR, SUMO1,
UPK1B, UPK2, UPK3A, KDM6A, VDR, VLDLR, TRPV1, WNT3, WNT5A, WNT7A, WNT11, WNT2B, XIST, YY1, ZNF711, ZNF148, ALMS1, CXCR4, TBX18, SEM1, CUBN, CSRP3, IFT88, MKKS, GDF5,
MLRL, NRIP1, PNPLA4, RBM10, SMC1A, NAA10, FZD4, CUL4B, GEMIN2, IKBKG, API5, CDK10, MADD, PRKRA, CDK13, EED, CRADD, MPDZ, FGF17, FGF16, PTLAH, SYNGAP1, ASAP2, PER2, SGPL1,
AP1S2, FOXH1, KALRN, PAPSS2, SMC3, SCAF11, ARHGEF2, DDX21, SLC33A1, MMP20, NHERF2, LHX2, RAB33A, ARHGAP29, TBX4, ADAMTS1, TECR, CXCL14, BCAR1, GTF2IRD1, AKAP12, TRAF4, KLK4, ISG15, VGLL4,
SEMA3E, USP34, HDAC4, EIF4A3, IP6K1, TELO2, FIG4, SRGAP3, ARNT2, IQSEC1, RBM8A, CASP8AP2, GJC1, PQBP1, EDIL3, ENAM, ADGRG2, TSHZ1, HNRNPR, SPRY1, SPRY2, SF3B4, CDK2AP2, IRX5, EFS,
BCAS2, SEMA3A, TUBA1B, TUBB4A, YAP1, CFDP1, FST, ARFGEF2, MRPL28, MAB21L2, TGOLN2, IVNS1ABP, PDPN, SPINT2, DMRT2, CLDN16, TBR1, STAG2, RAI1, HBS1L, GJB6, WASF3, CCL27, MRPS30, PPARGC1A,
PAPOLA, MAPRE2, KCNQ1OT1, SLC27A4, VAX1, WWP2, RER1, ATE1, RPP14, CEP43, EMILIN1, KIF3A, IL1RAPL1, CORO1A, PTP4A3, SUPT16H, CHEK2, PDAP1, TUSC2, HSPA4L, DOLK, CILK1, FNDC3A, ATF6, RAB3GAP1,
ZNF423, TAB2, CAMTA1, FBXW11, SATB2, RPGRIP1L, SPECC1L, COTL1, TGDS, KAT6B, LPAR3, PDSS1, PLA2G15, PRDX5, POC1A, MTHFD1L, ATL3, NOL11, SIN3A, ATRNL1, AUTS2, CHTOP, TCTN3, ABCA12, MTG2,
B3GAT3, NAAA, GLS2, DISC1, PDLIM3, LAMTOR2, NXT1, ANKRD11, BLNK, NXPH1, RAX, SMARCAL1, CD207, IL22, ASAP1, MEMO1, ABHD5, EGFL7, CRBN, PIGP, CRIM1, NT5C3A, CLEC1B, PCDH12, DACT1,
MBTPS2, PLA1A, TRPV2, SUCO, PRRX2, NCKIPSD, PIGT, SF3B6, RAB23, WWOX, TUBA8, FGFRL1, PRMT7, TMCO1, TOMM7, MAGEL2, BNC2, TESC, KIF26B, MTPAP, NAT10, QRSL1, MEG3, GPRC5D, ENOSF1,
TASP1, OSGEP, FRMD4A, NDC1, WDR11, CDK5RAP2, MCTP2, SPATA7, VPS11, TMEM165, GPRC5C, ACSS2, ZC4H2, SMG9, RNF20, NPDC1, LHX9, TWSG1, DDX24, ZMIZ1, SLC39A10, VANGL2, TBC1D24, ARID1B, IFT80,
CHD8, FANCM, SHTN1, GRHL3, LGR6, PROK2, ELMO2, TSPYL2, CDH23, SMOC2, TNMD, ADGRL4, GREM2, DCLRE1C, FNDC3B, ACD, CPLANE1, NABP2, ATG9A, SRD5A3, RHBDF2, ALG9, VASH2, EHMT1, GREB1L,
ASRGL1, SPSB1, CEP290, FUZ, FBXO11, VANGL1, TCF7L1, CRISPLD2, BRIP1, EMILIN2, ARMC2, ZIC4, POLR1B, NOA1, PHF6, LZTS2, SYVN1, NTNG2, ACCS, LOXL3, TMEM87B, PIGY, SHANK3, TUBGCP6, WNT3A,
LHX4, FRMD7, TMEM67, PGAP3, ODAD1, FOXP2, NLRP3, SLC26A7, MRGPRX3, MRGPRX4, TWIST2, FBLN7, EVC2, GPR151, DGKK, AMER1, GATA5, CTCFL, SYT9, PRICKLE1, MIPOL1, CDAN1, ARL6IP6, SGO1, GPR180,
DNAAF4, TRPV3, OXER1, GLIS3, ARID2, ARL13B, TUBB, HYLS1, RBM24, GPRC6A, RFX6, EBF3, DYNLT2B, SYT14, PTF1A, MRGPRX1, ASPM, RRDX, H19, OLFML1, PRTG, KANSL1, UNC80, SH3PXD2B, CRB2,
ERVMER61-1, ARSH, DNAAF3, RFLNB, NHLRC2, KIF7, HSD11B1L, RTL1, GLC3C, TMEM215, KPNA7, MIR200C, MIR17HG, VN1R17P, GPR166P, MIR451A, MIR486-1, POU5F1P3, POU5F1P4, LINC00273, OCM, MIR595, POTEF, MACOM, SHFM3,
MIR876, MIR873, CD24, MFT2, DUX4, LINC01672, TMX2-CTNND1, DEL11P13, NPHP3-ACAD11, MYMX, LOC102724560, H3P9, H3P8, H3P47, H3P10

UMLS: C0000768
